# BIOCARTA_RAC1_PATHWAY

Organism: Rattus norvegicus
Source: MSigDB C2, Enrichment Map gene sets
Note: members projected from human orthologs

Genes (18):
Arfip2, Cdk5, Cdk5r1, Limk1, Map3k1, Myl2, Ncf2, Pak1, Pdgfra, Pik3cg, Pik3r1, Pld1, Ppp1r12b, Rac1, Ralbp1, Trio, Vav1, Wasf1
